# resistance to chemicals: increased (ossamycin)

Organism: Saccharomyces cerevisiae S288C
Source: Saccharomyces Genome Database phenotype annotations

Genes whose perturbation gives this phenotype (1):
- OLI1 (F0 ATP synthase subunit c): reduction of function, classical genetics PMID:2661266

Parent terms: is a resistance to chemicals: increased
